# Abnormality of dental structure

Organism: Homo sapiens
Source: Human Phenotype Ontology gene annotations
Further genes annotated only to more specific terms: 358

An abnormality of the structure or composition of the teeth.

Genes with this phenotype in their diseases (2):
- FIG4 (FIG4 phosphoinositide 5-phosphatase): Yunis-Varon syndrome (ORPHA:3472, frequent)
- VAC14 (VAC14 component of PIKFYVE complex): Yunis-Varon syndrome (ORPHA:3472, frequent)

Identifier: HP:0011061
Synonyms: Abnormality of tooth part; Abnormality of tooth structure
Parent terms: is a Abnormal dental morphology
Child terms with annotated genes: Carious teeth (173); Abnormal dental enamel morphology (218); Hypoplasia of teeth (129); Abnormal dental pulp morphology (63); Abnormal dentin morphology (17); Abnormality of dental color (30); Tooth abscess (8); Abnormal cementum morphology (1)
